Organism: Macaca mulatta
Source: Gene Ontology annotations
Aspect: molecular function
Evidence codes: IBA biological aspect of ancestor; IEA electronic annotation

Genes annotated directly (9):
- KCNJ8 (potassium inwardly rectifying channel subfamily J member 8): enables, IEA
- MRPS6 (mitochondrial ribosomal protein S6): contributes to, IBA | enables, IEA
- KCNE5 (potassium voltage-gated channel subfamily E regulatory subunit 5): contributes to, IBA
- KCNE3 (potassium voltage-gated channel subfamily E regulatory subunit 3): contributes to, IBA
- KCND3 (potassium voltage-gated channel subfamily D member 3): contributes to, IEA
- KCNH2 (potassium voltage-gated channel subfamily H member 2): enables, IEA
- SCN2B (sodium voltage-gated channel beta subunit 2): enables, IEA
- KCNQ1 (potassium voltage-gated channel subfamily Q member 1): enables, IBA; IEA
- KCNE4 (potassium voltage-gated channel subfamily E regulatory subunit 4): contributes to, IBA

GO term: voltage-gated potassium channel activity involved in ventricular cardiac muscle cell action potential repolarization
Enables the transmembrane transfer of a potassium ion by a voltage-gated channel through the plasma membrane of a ventricular cardiomyocyte contributing to the repolarization phase of an action potential. A voltage-gated channel is a channel whose open state is dependent on the voltage across the membrane in which it is embedded.
Identifier: GO:1902282
Synonyms: voltage-dependent potassium channel activity involved in ventricular cardiac muscle cell action potential; voltage-gated potassium ion channel activity involved in ventricular cardiac muscle cell action potential; voltage-sensitive potassium channel involved in ventricular cardiac muscle cell action potential
Parent terms: is a voltage-gated potassium channel activity involved in cardiac muscle cell action potential repolarization
